sodium ion export across plasma membrane
Macaca mulatta, Gene Ontology annotations

The directed movement of sodium ions from inside of a cell, across the plasma membrane and into the extracellular region.

Identifier: GO:0036376
Synonyms: sodium ion export from cell
Parent terms: is a sodium ion transmembrane transport; is a export across plasma membrane
Aspect: biological process
Evidence codes: IBA biological aspect of ancestor; IEA electronic annotation

Genes annotated directly (6):
- ATP1A1 (ATPase Na+/K+ transporting subunit alpha 1): involved in, IEA; IBA
- ATP1B1 (ATPase Na+/K+ transporting subunit beta 1): involved in, IBA; IEA
- ATP1A3 (ATPase Na+/K+ transporting subunit alpha 3): involved in, IEA
- ATP1B3 (ATPase Na+/K+ transporting subunit beta 3): involved in, IBA; IEA
- SLC4A4 (solute carrier family 4 member 4): involved in, IEA
- ATP1B2 (ATPase Na+/K+ transporting subunit beta 2): involved in, IBA; IEA

Genes annotated directly: involved in, IBA (4):
ATP12A ATP1A4 ATP4A ATP4B
